Organism: Caenorhabditis elegans
Source: WormEnrichr library GO Biological Process AutoRIF
Set type: genes linked to the term through PubMed papers that mention both

Genes (40):
sod-3 gpa-3 rhgf-1 crh-1 C56E6.2 dyn-1 tax-2 gcy-35 hif-1 unc-31 flp-19 lin-14 fic-1 rga-5 tir-1 egl-4 skn-1 daf-16 dhrs-4 oig-1 laf-1 gcy-9 gcy-8 aak-2 ser-7
wsp-1 daf-2 hosl-1 unc-30 hsf-1 kcc-3 hsp-70 glb-5 pde-1 kin-2 unc-55 rho-1 odr-1 daf-11 tax-4

Gene list: purine ribonucleotide biosynthetic process (GO:0009152)
